PMC9949195-media-2.xlsx-10 New Drug Targets-Supplementary Table 10 New Potential Drug Targets Suggested By Protein-Trait IVW MR Discoveries FDR 0 05 NR3C2
Homo sapiens, Enrichr library Rummagene transcription factors

Study: PMC9949195
Set type: gene sets mined from supplementary tables of open-access papers
Resource: https://rummagene.com/

Genes (59):
- KIR2DP1 (killer cell immunoglobulin like receptor, two Ig domains pseudogene 1)
- FKBP5 (FKBP prolyl isomerase 5)
- CNTN5 (contactin 5)
- KIR2DS4 (killer cell immunoglobulin like receptor, two Ig domains and short cytoplasmic tail 4 (gene/pseudogene))
- KIR2DL1 (killer cell immunoglobulin like receptor, two Ig domains and long cytoplasmic tail 1)
- DPEP2 (dipeptidase 2)
- TPPP3 (tubulin polymerization promoting protein family member 3)
- KIR3DL3 (killer cell immunoglobulin like receptor, three Ig domains and long cytoplasmic tail 3)
- ADAM23 (ADAM metallopeptidase domain 23)
- ISLR2 (immunoglobulin superfamily containing leucine rich repeat 2)
- TNFRSF13C (TNF receptor superfamily member 13C)
- CLEC10A (C-type lectin domain containing 10A)
- KIR2DS1 (killer cell immunoglobulin like receptor, two Ig domains and short cytoplasmic tail 1)
- FRZB (frizzled related protein)
- KIR3DL2 (killer cell immunoglobulin like receptor, three Ig domains and long cytoplasmic tail 2)
- CRIP2 (cysteine rich protein 2)
- FCRL2 (Fc receptor like 2)
- KIR2DL5B (killer cell immunoglobulin like receptor, two Ig domains and long cytoplasmic tail 5B)
- BST2 (bone marrow stromal cell antigen 2)
- KIR2DL3 (killer cell immunoglobulin like receptor, two Ig domains and long cytoplasmic tail 3)
- CSF3 (colony stimulating factor 3)
- MRAP2 (melanocortin 2 receptor accessory protein 2)
- MAD1L1 (mitotic arrest deficient 1 like 1)
- KIR2DS3 (killer cell immunoglobulin like receptor, two Ig domains and short cytoplasmic tail 3)
- CADM3 (cell adhesion molecule 3)
- LGALS8 (galectin 8)
- KIR2DL5A (killer cell immunoglobulin like receptor, two Ig domains and long cytoplasmic tail 5A)
- FLRT2 (fibronectin leucine rich transmembrane protein 2)
- FUT8 (fucosyltransferase 8)
- GDNF (glial cell derived neurotrophic factor)
- KIR3DP1 (killer cell immunoglobulin like receptor, three Ig domains pseudogene 1)
- SMOC2 (SPARC related modular calcium binding 2)
- ACVRL1 (activin A receptor like type 1)
- CDH15 (cadherin 15)
- KLB (klotho beta)
- KIR2DS2 (killer cell immunoglobulin like receptor, two Ig domains and short cytoplasmic tail 2)
- CD302 (CD302 molecule)
- ABHD14B (abhydrolase domain containing 14B)
- KIR3DL1 (killer cell immunoglobulin like receptor, three Ig domains and long cytoplasmic tail 1)
- UNC5C (unc-5 netrin receptor C)
- GGT5 (gamma-glutamyltransferase 5)
- CD300LF (CD300 molecule like family member f)
- SNCG (synuclein gamma)
- SCARF2 (scavenger receptor class F member 2)
- WWP2 (WW domain containing E3 ubiquitin protein ligase 2)
- CTSC (cathepsin C)
- TMPRSS5 (transmembrane serine protease 5)
- ADAM22 (ADAM metallopeptidase domain 22)
- BCAN (brevican)
- TNFRSF12A (TNF receptor superfamily member 12A)
- ADAM15 (ADAM metallopeptidase domain 15)
- IFI30 (IFI30 lysosomal thiol reductase)
- KIR2DL4 (killer cell immunoglobulin like receptor, two Ig domains and long cytoplasmic tail 4)
- CLEC1B (C-type lectin domain family 1 member B)
- SMOC1 (SPARC related modular calcium binding 1)
- CD200 (CD200 molecule)
- KIR2DL2 (killer cell immunoglobulin like receptor, two Ig domains and long cytoplasmic tail 2)
- KIR3DS1 (killer cell immunoglobulin like receptor, three Ig domains and short cytoplasmic tail 1)
- KIR2DS5 (killer cell immunoglobulin like receptor, two Ig domains and short cytoplasmic tail 5)
